Gene-disease associations from all sources, text mining included, DisGeNET
Organism: Homo sapiens

Hollow visceral neuropathy: SLC9A3
Holocarboxylase Synthetase Deficiency: HLCS, BTD, ATP6, PC
Holoprosencephaly 10: TP53BP2
Holoprosencephaly with Fetal Akinesia-Hypokinesia Sequence: GPKOW
Holoprosencephaly, Ectrodactyly, and Bilateral Cleft Lip-Palate: FGFR1
Homocarnosinase deficiency: CNDP1, SPG11
Homocarnosinosis: CNDP1, SPG11
Homocystinuria without methylmalonic aciduria: MTHFR
Homocystinuria, CblD Type, Variant 1: MMADHC
Homocystinuria, Pyridoxine-Responsive: CBS, CBSL
Homocystinuria-Megaloblastic Anemia due to Defect in Cobalamin Metabolism, CblE Complementation Type: MTRR
Homovanillic acid measurement: PDE1C
Homozygous Factor V Leiden mutation: F2
Homozygous acute intermittent porphyria: HMBS
Homozygous protein S deficiency: PROS1
Homozygous variegate porphyria: PPOX
Honeycomb palmoplantar keratoderma: GJB2, LORICRIN, POMP
Horizontal gaze palsy: ROBO3
Horizontal inferior border of scapula: GPX4
Horizontal sacrum: SLC26A2, FLNB, LBR
Horizontal supranuclear gaze palsy: DCC, GBA, ROBO3
Hormone Receptor Positive Breast Carcinoma: CYP19A1
Hormone receptor positive tumor: ERBB2
Horner Syndrome: KIF1B, POMC
Hospital acquired bacterial pneumonia: HABP2
Hostility: MECP2
House dust mite allergy: CD36, MAP3K8, HLA-DQA1, HLA-DRB1, PTAFR
Howell-Jolly Bodies: RPSA, STIM1, FADD, TFRC, RN7SL263P
Hughes Stovin syndrome: TNF
Human Babesiosis: CPQ, METAP1
Human Ehrlichiosis: MMP12
Human Papillomavirus-Related Endocervical Adenocarcinoma: CDKN2A, H3P10
Human Papillomavirus-Related Esophageal Squamous Cell Carcinoma: MDM2, TP53
Human Papillomavirus-Related Squamous Cell Carcinoma: MBL2
Human T-cell Lymphoma Virus Type -1 associated uveitis: THBS1, ATF7IP
Human Transmissible Spongiform Encephalopathies, Inherited: PRNP, LINC01672
Human anaplasmosis: IFNG, IL10
Human chorionic gonadotropin measurement: RUVBL2
Humeral cortical thickening: PTCH1
Humerus varus: ATP7A, MAGEL2
